# down HS 3min LPS vs ctrl RAW264.7 macrophage (Mouse) [20222745]

Organism: Mus musculus
Source: Enrichr library SILAC Phosphoproteomics
Set type: proteins whose phosphorylation changes after a perturbation
Resource: http://amp.pharm.mssm.edu/lib/keacommandline.jsp

Genes (83):
Arhgap10 Cdk13 Map3k11 Ttk Gbf1 Tnip2 Cdk12 Btk Rps6ka1 Slc35h1 Prkce Als2 Rplp2 Tank Prkcd KIAA0528 Tmem94 Mllt1 Tec Fer Csf1r Pkn1 Nup188 Ssr3 Kif18b
Abl2 Prkd3 Map3k20 Pag1 Ralgapa1 Nek1 Vps51 Melk Lpxn Txlna Tmem115 Gfpt1 Mief1 Ccnt1 Bmp2k Peg12 Map3k2 Tlk1 Gsk3a Rps6ka4 Cdk5 Mov10 Ptpn12 Cdk17 Xpo4
Atxn2l Pik3c2a Prkch Mon2 Azi2 Arfgef2 Larp1 Dennd1a Nuak2 Prkacb Pml Pip5k1b Gys1 Rps6ka5 Cdk9 Gemin7 Tnk2 Aff4 Aff1 Fes Camk2d Cdk10 Gemin4 Gak Ccnt2
Acly Mark2 Srp72 Cog3 Map3k1 Ptk2b Mob1b Clk1

Study: PMID:20222745
